microRNA set: Rapgef3
Species: Mus musculus
Database: miEAA, miRTarBase mature

microRNAs (4):
mmu-miR-133a-3p, mmu-miR-1942, mmu-miR-342-3p, mmu-miR-377-3p
